# cellular response to heat

Organism: Dictyostelium discoideum
Source: Gene Ontology annotations
Aspect: biological process
Evidence codes: IBA biological aspect of ancestor; IDA direct assay; IEP expression pattern

Any process that results in a change in state or activity of a cell (in terms of movement, secretion, enzyme production, gene expression, etc.) as a result of a heat stimulus, a temperature stimulus above the optimal temperature for that organism.

Genes annotated directly (3):
- hspC (heat shock protein): involved in, IEP PMID:9417878
- adcA (FYVE-type zinc finger-containing protein): involved in, IDA PMID:24267687
- DDB_G0291314 (AAA ATPase domain-containing protein): involved in, IEP PMID:25941378; IBA

Genes annotated directly: involved in, IBA (4):
- DDB_G0291568 (heat shock protein DnaJ family protein)
- DDB_G0289047 (AAA ATPase domain-containing protein)
- ddj1 (heat shock protein)
- hspD (heat shock protein Hsp90 family protein)

Further genes annotated to more specific terms (3):
- DDB_G0269502 (hypothetical protein)
- DDB_G0272620 (hypothetical protein)
- DDB_G0274013 (hypothetical protein)

Identifier: GO:0034605
Synonyms: cellular response to heat stress
Parent terms: is a response to heat; is a cellular response to stress
Child terms with annotated genes: mRNA export from nucleus in response to heat stress (1); cellular heat acclimation (2)
